Organism: Mus musculus
Source: Gene Ontology annotations
Aspect: molecular function
Evidence codes: IBA biological aspect of ancestor; IDA direct assay; IEA electronic annotation; IMP mutant phenotype; ISO sequence orthology; ISS sequence or structural similarity; TAS traceable author statement

Genes annotated directly (5):
- Hadh: enables, IDA (occurs in placenta) PMID:15240869; IEA; ISS; IBA; 1 more
- Hsd17b10: enables, IEA; ISS; ISO; ISO (part of L-isoleucine catabolic process) PMID:12696021
- Hsd17b4: enables, IMP (part of fatty acid biosynthetic process; occurs in peroxisomal matrix) PMID:10748062; ISO
- Ehhadh: enables, TAS PMID:10336479; IMP (part of fatty acid biosynthetic process; part of fatty acid beta-oxidation using acyl-CoA oxidase) PMID:34651140; IEA; ISS; 2 more
- Hadha: enables, IEA; ISO

GO term: (3S)-3-hydroxyacyl-CoA dehydrogenase (NAD+) activity
Catalysis of the reaction: a (3S)-3-hydroxyacyl-CoA + NAD+ = a 3-oxoacyl-CoA + NADH + H+.
Identifier: GO:0003857
Parent terms: is a oxidoreductase activity, acting on the CH-OH group of donors, NAD or NADP as acceptor
Child terms with annotated genes: long-chain (3S)-3-hydroxyacyl-CoA dehydrogenase (NAD+) activity (4)
